Organism: Homo sapiens
Source: miEAA, miRTarBase mature

microRNAs (1):
hsa-miR-155-5p

microRNA set: CCDC82
